Organism: Homo sapiens
Source: DIANA-TarBase v9

Targets supported by PAR-CLIP (19):
- RSF1 (remodeling and spacing factor 1)
- TRIM28 (tripartite motif containing 28)
- ROBO1 (roundabout guidance receptor 1)
- PLK1 (polo like kinase 1)
- ZNF217 (zinc finger protein 217)
- SUB1 (SUB1 regulator of transcription)
- ENSG00000284292
- SPEN (spen family transcriptional repressor)
- FUBP3 (far upstream element binding protein 3)
- RBM14 (RNA binding motif protein 14)
- KANSL1 (KAT8 regulatory NSL complex subunit 1)
- XPO4 (exportin 4)
- FOXJ3 (forkhead box J3)
- IPO5 (importin 5)
- CSDE1 (cold shock domain containing E1)
- HNRNPU (heterogeneous nuclear ribonucleoprotein U)
- SINHCAF (SIN3-HDAC complex associated factor)
- POU2AF1 (POU class 2 homeobox associating factor 1)
- TACC3 (transforming acidic coiled-coil containing protein 3)

microRNA: hsa-miR-548f-3p
